GO term: GDP-mannose transmembrane transport
Species: Homo sapiens
Database: Gene Ontology annotations
Description: The process in which GDP-mannose is transported across a membrane.
Identifier: GO:1990570
Parent terms: is a purine nucleotide-sugar transmembrane transport
Aspect: biological process
Evidence codes: IBA biological aspect of ancestor

Genes annotated directly (1):
- SLC35D4 (solute carrier family 35 member D4): involved in, IBA
